Set: Cecum LS1034 PDB:200120 LS1034 CRC65
Species: Homo sapiens
Database: Enrichr library ProteomicsDB 2020
Set type: proteins with high abundance in a cell line or tissue by mass spectrometry
Resource: https://www.proteomicsdb.org/

Genes (389):
ABCB1 ACAA1 ACAA2 ACOT11 ACSL5 ACSS2 ACY1 ADCK1 AGMAT AHDC1 AIFM2 AJUBA AK1 AKAP1 AKR7A3 ALDH2 ALDH3B1 ALG9 ANKRD22 ANXA11 ANXA3 ANXA9 AP3S2 APBB2 ARAP2
AREG ARHGAP12 ARHGAP23 ARHGAP32 ARHGAP5 ARHGEF5 ARRDC1 ATG16L1 ATP1A1 ATP1B1 ATP8B1 B3GNT2 B4GALT7 BAIAP2L1 BCL9 BCOR C19orf33 C1orf116 C6orf132 CAB39L CAPN1 CAPN15 CAPN5 CASZ1 CAT
CBFA2T2 CCDC6 CD320 CD9 CDAN1 CDC42BPA CDC50B CDCP1 CDH1 CDH17 CDK8 CEACAM1 CEACAM5 CERS2 CGREF1 CHCHD10 CHDH CLCN3 CLDN3 CLTB CMTM4 COL17A1 COMMD5 COX19 CROCC
CRYL1 CTNNA1 CTNNB1 CTNNBIP1 CTNND1 CYB5B DAB2IP DCBLD2 DDR1 DGAT1 DIAPH2 DLG1 DLG3 DNAJC15 DNAJC25 DNAJC5 DOCK6 DPEP1 EEPD1 EFNB1 EFNB2 EHD4 ELMO3 EMD ENTPD5
EPB41L1 EPC1 EPS8 EPS8L1 EPS8L2 EPS8L3 ERMP1 ETHE1 EVI5 EVPL FAAH FAAP100 FABP1 FAM169A FAT1 FBXO11 FCER1G FERMT1 FGD4 FHIP1B FKBP1A FKBP4 FLNB FMN1 FOXJ2
FUT4 FXYD3 GALE GALNT5 GALNT6 GCHFR GDA GDF15 GDPD3 GIPC1 GLB1L2 GLCE GLS GNE GOLGA5 GPA33 GPATCH1 GPRC5A GPSM2 GPT2 GRPEL1 GSS GTF2IRD1 GYG1 GZF1
HDDC3 HDHD3 HEBP1 HEPH HEXB HKDC1 HMGCR HMGCS2 HMOX2 HSD11B2 HSPG2 HTATIP2 IFITM3 IFRD1 IGF2 INPP4B ITCH ITGB4 ITGB6 ITGB8 ITPKC ITPR3 JAG1 JMJD7 KHK
KIAA1671 KLC4 KRT20 KRT23 LAD1 LAMB3 LARP6 LATS1 LGALS3 LGALS3BP LGALS4 LMO7 LMTK2 LRRC1 LSR LTBR LYST MACC1 MACROD1 MAL2 MANSC1 MAPK13 MAPK3 MAPK8IP3 MAPRE3
MBNL2 ME1 ME3 MICAL2 MOSPD1 MRPL42 MST1R MTUS1 MTX1 MVP MYH14 MYO15B MYO1D MYO5B MYO7B MZT2B NAA30 NAA38 NBEAL1 NCEH1 NDEL1 NDFIP1 NEBL NECAP1 NFAT5
NGRN NHSL3 NUDT14 NUDT15 OLA1 OPLAH ORC3 OSBPL2 PALD1 PANK1 PARD6B PARP4 PCBD2 PCDH1 PCMT1 PDE12 PDPK1 PDXDC1 PDZD11 PDZD8 PEPD PEX5 PFKFB2 PHB1 PHB2
PHF12 PHF21A PHLDA1 PHLDA2 PHLDB1 PHYH PIEZO1 PIGG PIK3C2B PKIB PKP2 PKP3 PLCD3 PLEK2 PLEKHA1 PLEKHA6 PLEKHA7 PLIN2 PLIN3 PLXNA2 PM20D2 PNPO POLI PPL PPM1H
PRDM10 PRDX5 PRR15 PRSS8 PTGES PTMS PTPMT1 PTPRK PTRH1 PTS PYROXD1 R3HDM4 RAB11A RAB20 RAB5C RCCD1 REEP4 RGL2 RHPN2 RIN1 RIPK3 RNF170 RPS21 RTN3 RUFY2
S100A14 S100A4 S100A6 SACK1F SACK1G SCEL SDC4 SDCBP2 SEC22A SEL1L3 SERPINB1 SH2D3A SH2D4A SHB SIRAL1 SIRT6 SLC12A2 SLC20A2 SLC26A6 SLC27A2 SLC2A3 SLC5A3 SLC5A6 SLC67A1 SLC9A8
SLCO4A1 SMAD5 SMPD2 SNX14 SNX9 SORBS1 SPHK2 SPINT1 SPINT2 SPPL2B SSH3 ST14 ST3GAL4 STAP2 STBD1 STIM1 STX3 SULT1A3 SULT2B1 TBX3 TEAD1 TGFBI TJP2 TJP3 TMEM106B
TMEM120A TMEM128 TMEM161A TMEM181 TMEM223 TMEM41B TMSB4X TMT1B TNS4 TOM1L1 TPCN1 TPD52L2 TPMT TPRN TRAM1 TRERF1 TRIM16 TRIM2 TRIM29 TRIM44 TRIP11 TRPM4 TSPAN1 TSPAN8 TTC21B
TTC9C TUBB4B TUFT1 UPF3A USH1C USP5 VIL1 VMA21 WFS1 WIPF2 YWHAB ZBTB2 ZNF629 ZNF703
